# leucine-tRNA ligase activity

Organism: Candida tropicalis MYA-3404
Source: Gene Ontology annotations
Aspect: molecular function
Evidence codes: IEA electronic annotation

Catalysis of the reaction: leucine + ATP + tRNA(Leu) = AMP + diphosphate + 2 H+ + Leu-tRNA(Leu).

Genes annotated directly (2):
- CDC60 (leucine--tRNA ligase): enables, IEA
- NAM2 (leucine--tRNA ligase): enables, IEA

Identifier: GO:0004823
Synonyms: leucyl-tRNA synthetase activity
Parent terms: is a aminoacyl-tRNA ligase activity
